Organism: Homo sapiens
Source: Enrichr library Rummagene signatures
Set type: gene sets mined from supplementary tables of open-access papers
Resource: https://rummagene.com/

Labelled up (25):
ALG11 AQP1 BPGM CA5B CCDC127 COL3A1 COL6A2 CRABP1 GNG5 GNG5B GSTM1 GSTM5 KDELR2 LAMC1 LTBP3 MCUB MYCBP NELFB NQO1 PDCD4 PDE4D PEG10 PEX19 PI4KA PRKAR2B

Gene set: PMC10209342-mmc9.xlsx-LFQ Sh2 Abundance Up-LFQ Sh2 Proteins Increased In Abundance Used For Venn Diagrams
Study: PMC10209342
